Gene list: MIBEFRADIL
Species: Homo sapiens
Database: Harmonizome dataset DGIdb Drug Targets 2026
Link: https://dgidb.org/results?searchType=drug&searchTerms=MIBEFRADIL
Set type: drug
Association: protein-drug associations by data aggregation and curation
Measurement: association by data aggregation

Genes (16):
- CATSPER3 (cation channel sperm associated 3)
- CATSPER2 (cation channel sperm associated 2)
- CATSPER4 (cation channel sperm associated 4)
- CATSPER1 (cation channel sperm associated 1)
- ANO1 (anoctamin 1)
- CACNA1H (calcium voltage-gated channel subunit alpha1 H)
- CACNA1I (calcium voltage-gated channel subunit alpha1 I)
- CACNA1G (calcium voltage-gated channel subunit alpha1 G)
- CACNA1C (calcium voltage-gated channel subunit alpha1 C)
- THPO (thrombopoietin)
- MTOR (mechanistic target of rapamycin kinase)
- MAPK1 (mitogen-activated protein kinase 1)
- ATXN2 (ataxin 2)
- ATAD5 (ATPase family AAA domain containing 5)
- CYP3A4 (cytochrome P450 family 3 subfamily A member 4)
- CYP2D6 (cytochrome P450 family 2 subfamily D member 6 (gene/pseudogene))
